# obstruction

Organism: Homo sapiens
Source: Harmonizome dataset GeneRIF Biological Term Annotations
Set type: biological term
Association: gene-biological term associations from literature-supported statements describing functions of genes
Measurement: association by literature curation

Genes (96):
ERBB4 F8 MIR29C NFKB1 SCNN1B CYP19A1 CFTR SSTR4 TSHZ3 SSTR1 TERT CHI3L1 F2 IL6 AQP5 MMP9 EDN1 VEGFA TLR2 HTR4 ID2 VWF EDNRB SSTR2 SERPINH1
KRT6A SPP1 ADM RNASE3 CLPTM1L KCNMB1 TNNC1 VAMP8 FGF2 RETN F5 CHRNA5 TNF SSTR5 MSR1 TREM1 SERPINA1 HDC CHRNA3 FGF7 LEP LPA COL9A3 NPPB ADRB3
KRT19 SCNN1A ADAM33 CD52 MIR200B BMP4 SSTR3 FABP1 TNFSF11 CST3 CD24 MAPK1 SCNN1G OSM CCL5 TGFB1 ICAM1 TSHZ2 RGS4 CD22 SERPINC1 GC CRP CASP10 MMP1
B2M NPC2 RBPMS2 HGF PTGS2 CCL2 GSTM1 SFTPD AQP1 CCN2 EGF CSF1 CDH1 MTHFR FGF10 TNNI3 HPGD RTN4 HMOX1 BPI CD14
